microRNA set: mir-4776
Organism: Homo sapiens
Source: miEAA, miRBase Family precursor

microRNAs (2):
- hsa-mir-4776-1
- hsa-mir-4776-2
